Organism: Homo sapiens
Source: MSigDB 2026.2.Hs, GO biological process

Members (31):
GJB4, ANKRD27, SNX2, RAB29, NUP160, ARC, PEG10, VTI1A, GJB2, VPS11, GJA3, XPOT, CLDN16, MIP, RAB38, SNX5, TGFBRAP1, SLC30A2, SNX32, VPS41, KIF16B, VPS18, GJA8, SNX6, GJB6,
SLC30A6, EPHB2, SNX1, RAB32, AP3D1, VPS39

Gene set: GOBP_INTERCELLULAR_TRANSPORT
intercellular transport
Exact source: GO:0010496
